activation of GTPase activity (GO:0090630)
Danio rerio, FishEnrichr library GO Biological Process GeneRIF Predicted zscore

Set type: genes predicted for the term from their co-expression with genes already linked to it

Genes (66):
galnt3, ror2, etv5b, pard6gb, ctcf, gdf3, pmaip1, mapk14a, cyp26a1, ajuba, yap1, vangl2, snai1a, cfl1l, sox11b, cdh1, mmp11b, smarca4a, dvl2, jupa, dusp6, tbx16, abcc6a, vgll4l, havcr1,
cdt1, id1, pou5f3, ackr3b, elovl7b, ddx39ab, cd2ap, ezh2, mpeg1.1, gpc4, lum, tjp3, foxh1, sparc, nipblb, fgfr1a, aqp3a, sall4, sox19a, cldnb, vrtn, klf6a, etv4, slc43a1a, dlx3b,
tbxta, sting1, tp63, rhoab, acvr1l, ctnna1, grhl1, elavl1a, ism1, pip5k1aa, asb11, hcfc1a, ccnd1, nox1, grhl3, alcamb
